# G-protein alpha-subunit binding

Organism: Danio rerio
Source: Gene Ontology annotations
Aspect: molecular function
Evidence codes: IBA biological aspect of ancestor; IEA electronic annotation; IPI physical interaction; ISS sequence or structural similarity

Binding to a G-protein alpha subunit. The alpha subunit binds a guanine nucleotide.

Genes annotated directly (8):
- ric8a (RIC8 guanine nucleotide exchange factor A): enables, ISS; IBA
- adgrv1 (adhesion G protein-coupled receptor V1): enables, ISS; IBA
- ric8b (RIC8 guanine nucleotide exchange factor B): enables, ISS; IBA
- arhgef11 (Rho guanine nucleotide exchange factor 11): enables, IPI with gna13a PMID:19307601
- ccdc88c (coiled-coil and HOOK domain protein 88C): enables, ISS
- si:ch211-195b15.7 (si:ch211-195b15.7): enables, IBA; IEA
- cdh1 (cadherin 1, type 1, E-cadherin (epithelial)): enables, IPI with gna13a PMID:19307601
- oprm1 (opioid receptor, mu 1): enables, IBA

Identifier: GO:0001965
Synonyms: G-alpha protein subunit binding
Parent terms: is a protein binding
